midbrain dopaminergic neuron differentiation
Sus scrofa, Gene Ontology annotations

The process in which a relatively unspecialized cell acquires the specialized features of a midbrain dopaminergic neuron.

Identifier: GO:1904948
Synonyms: DA neurogenesis from midbrain floor plate; mDA neuron differentiation; midbrain DA neurogenesis; midbrain dopaminergic neuron production
Parent terms: is a central nervous system neuron differentiation; is a dopaminergic neuron differentiation; part of midbrain development
Aspect: biological process
Evidence codes: IEA electronic annotation

Genes annotated directly: involved in, IEA (7):
- CTNNB1 (catenin beta 1)
- LMX1A (LIM homeobox transcription factor 1 alpha)
- WNT1 (Wnt family member 1)
- WNT2 (Wnt family member 2)
- WNT3 (Wnt family member 3)
- WNT5A (Wnt family member 5A)
- WNT9B (Wnt family member 9B)
